GO0017160 ral gtpase binding
Mus musculus, miEAA, miRWalk GO mature

microRNAs (6):
mmu-let-7b-5p mmu-miR-15a-5p mmu-miR-19b-3p mmu-miR-24-3p mmu-miR-301b-3p mmu-miR-9-5p
